Mucocutaneous Lymph Node Syndrome
Homo sapiens, Comparative Toxicogenomics Database

Identifier: MESH:D009080

Marker or mechanism genes (4):
- BLK (BLK proto-oncogene, Src family tyrosine kinase): PMID 22446961
- CD40 (CD40 molecule): PMID 22446961, 22446962
- FCGR2A (Fc gamma receptor IIa): PMID 22081228, 22446962
- ITPKC (inositol-trisphosphate 3-kinase C): PMID 18084290
